Relations of Homo sapiens CACNG2 in MSigDB transcription factor motif sets, through Pathway Commons

CACNG2 has its expression controlled by CEBPA; ETS2; FOXA1; FOXF2; FOXJ1; FOXO3; FOXO4; GATA1; GTF3A; HLF; JUN; MAZ; MYB; NFE2L1; NKX2-1; PAX4; POU1F1; POU2F1; REPIN1; RREB1; SMAD1; TP53; VDR; VSX1.